# PMC4419418-13104 2015 1136 MOESM3 ESM.xls-CommReg Up In WT-Entities-Alias

Organism: Homo sapiens
Source: Enrichr library Rummagene signatures
Set type: gene sets mined from supplementary tables of open-access papers
Resource: https://rummagene.com/

Labelled up (644):
A2M, ABCB1, ACAP1, ACE, ACE2, ACTB, ADAR, ADI1, ADIPOQ, AFDN, AGRN, AGT, AGTR2, AHNAK2, AIMP1, AKAP3, AKT2, AKTIP, ALB, AMBN, AMN, ANKRD13A, ANKRD28, APEH, AR,
ARFGEF1, ARG1, ARHGAP35, ARHGEF1, ARHGEF25, ARHGEF7, ARNT, ARRB1, ARRB2, ATF1, ATF2, ATG12, ATP6AP2, BANF1, BCKDHA, BCL2, BCL2L1, BCR, BICD1, BMP2, BMP4, BMP7, BRCA1, BTN1A1, CA3,
CABIN1, CABP1, CAMK1, CAMK4, CAMKK2, CAMP, CASP2, CASP3, CBL, CBLB, CBR1, CCKAR, CCKBR, CCL19, CCL2, CCL4, CCL4L1, CCL4L2, CCL5, CCN1, CCND1, CCR4, CCR5, CCR7, CCT8,
CD22, CD27, CD28, CD4, CD40LG, CD44, CD80, CD83, CD86, CD8A, CD96, CDC20, CDC25A, CDC42, CDK1, CDK2, CDK6, CDK9, CDKN1C, CDKN2A, CDS1, CDX2, CEBPA, CFL1, CHEK1,
CIT, CKLF, CLEC1A, CLGN, CNIH1, CNP, CNTF, CNTN2, COPA, COPS5, COX8A, CP, CREB1, CRK, CSF1, CSF2, CSF3, CSGALNACT1, CSNK1D, CTNNB1, CTSC, CTSG, CXCL12, CXCR4, CYB5B,
CYCS, CYLD, DAB2, DAP, DAXX, DCN, DCUN1D2, DDO, DHX37, DMPK, DNAJC2, DNAJC7, DNASE1, DOK1, DPP10, DRD2, DTX1, DUSP1, DUSP16, DUSP3, DUSP4, DUSP5, DUSP6, DVL1, DVL1P1,
DYNC2H1, DYSF, E2F3, EDN1, EDN2, EFNB1, EGF, EGFR, EGR1, EGR2, EIF2AK3, ELANE, ENTPD4, EP300, EPHA4, EPHB2, ERF, ERN1, ESR2, ETS1, F11, F2, F8, FABP3, FABP4,
FABP5, FABP5P3, FAP, FASLG, FBXL12, FBXL14, FCGR1A, FCGR1BP, FGD1, FGF1, FGF2, FGFR1, FGFR2, FH, FHL2, FIS1, FLNA, FN1, FOSB, FOSL1, FOSL2, FOXG1, FOXO1, FOXP2, FUS,
FUT1, G6PD, GADD45A, GAL3ST2, GALNT6, GAPDH, GEMIN2, GKN1, GMFG, GNA11, GNA15, GNAO1, GNAQ, GNB1L, GNB5, GNRH1, GPI, GPR171, GRM5, GRP, GSS, H2AX, H2BC13, H4C1, H4C11,
H4C12, H4C13, H4C14, H4C15, H4C16, H4C2, H4C3, H4C4, H4C5, H4C6, H4C8, H4C9, HAAO, HAX1, HBEGF, HDAC3, HDAC4, HGF, HHAT, HIF1A, HIPK1, HIPK2, HIPK3, HMGB1, HMOX1,
HNF1A, HNF4A, HP, HPR, HSP90AA1, HSP90AA4P, HSPA4L, HSPB1, HSPB2, HSPD1, HSPE1, ICOS, IER2, IFIH1, IFNA1, IFNA10, IFNA13, IFNA14, IFNA16, IFNA17, IFNA2, IFNA21, IFNA4, IFNA5, IFNA6,
IFNA7, IFNA8, IFNAR2, IFNB1, IFNG, IFT81, IGF1, IGF1R, IGFBP3, IKBKB, IL10, IL15, IL16, IL17A, IL18, IL1A, IL1B, IL2, IL21, IL24, IL2RB, IL3, IL4, IL4R, IL6R,
IL6ST, IL7, INS, IRAK1, IRAK4, IRF1, IRS1, ITGA2B, ITGAM, ITGAX, ITGB1, ITIH4, JAG2, JAK3, JUN, KAT2B, KBTBD3, KCNB2, KDR, KIF13B, KIT, KLF2, KLF4, KLF6, KLHL2,
KMT2A, KPNA2, KRAS, LAMA3, LCK, LGALS3, LGALS8, LRPAP1, LRRC3, LSM3, LTO1, LY9, LY96, LYN, LYPD1, MAFB, MAGED1, MAGI3, MAP2K1, MAP2K2, MAP2K3, MAP2K4, MAP2K5, MAP2K6, MAP2K7,
MAP3K1, MAP3K11, MAP3K13, MAP3K14, MAP3K2, MAP3K20, MAP3K3, MAP3K4, MAP3K5, MAP3K9, MAP4K1, MAPK10, MAPK11, MAPK13, MAPK3, MAPK7, MAPK8, MAPK8IP1, MAPK8IP2, MAPK8IP3, MAPK9, MARCO, MBNL1, MCF2, MCM3AP,
MDC1, MDM2, MEA1, MEF2A, MEN1, MET, MGAT2, MICALL2, MIER1, MITF, MMP14, MMP9, MOB1B, MORC3, MPL, MPO, MPP2, MRS2, MS4A10, MSC, MSMO1, MSN, MSR1, MSTN, MSX1,
MSX2, MT-CO2, MTHFD2, MTO1, MTOR, MYADM, MYH1, MYH6, N4BP3, NAB2, NACA, NARS1, NCK1, NCOR1, NCOR2, NCS1, NEDD9, NEK2, NEK3, NET1, NEUROD1, NFATC2, NFKBIA, NFKBID, NGF,
NGFR, NOTCH1, NOTCH2, NOX4, NPHS1, NR0B1, NR4A2, NRG1, NRK, NTF4, NTRK3, OCA2, OPRD1, ORC2, OSBPL10, OSR1, P2RX7, PAH, PAK1, PAK2, PAK3, PAK5, PC, PCDH8, PCNT,
PDCD4, PDCL3, PDE6C, PDGFRB, PDK1, PDX1, PF4, PF4V1, PGF, PGGT1B, PHC1, PHKA2, PIN1, PKD2, PLAT, PLAUR, PLCG1, PLK1, PNOC, POLD3, POLR1B, POLR1E, POMT1, PPARA, PPARD,
PPARG, PPIA, PPP1R3A, PPP3CA, PRDM10, PRKCA, PRKCE, PRKCH, PRKCQ, PRKCZ, PRKD1, PRKN, PRL, PRTN3, PSAP, PSMF1, PTAFR, PTEN, PTK2, RAC1, RAD18, RAF1, RALA, RB1, RBP3,
RC3H1, REL, RELA, RELB, RETNLB, RGS19, RHOA, RHOB, RHOH, RNF217, RPA1, RPA3, RPE65, RPN2, RPS6KB1, RSU1, RTN4, RUNX1, RUNX2, RXRA, RYR1, S1PR2, S1PR3, SAC3D1, SCARA3,
SDC4, SEH1L, SELE, SELL, SERPINB10, SERPINB3, SERPINB4, SERPINI1, SESN3, SFTPD, SGK1, SGPL1, SH3RF1, SHANK3, SHC1, SHH, SLC25A19, SLC30A3, SLC44A4, SLC6A3, SLC7A3, SLC9A1, SLC9A3, SLITRK1, SLK,
SMAD2, SMAD3, SMAD4, SMARCA4, SMARCB1, SMARCE1, SMC2, SMPD3, SNRNP27, SOCS2, SPAG1, SPHK1, SPINK2, SPP1, SRC, SREBF1, SST, ST6GALNAC3, STAT3, STK11, STMN1, STXBP2, SUCLG1, SUMO1, SUZ12,
TAB2, TAC1, TBP, TEK, TF, TFF2, TFPI, TGFA, THBS1, THPO, TLR2, TLR3, TLR4, TLR9, TMBIM4, TMEM245, TNF, TNFRSF11A, TNFRSF13B, TNFRSF13C, TNFRSF18, TNFRSF1A, TNFRSF4, TNFSF10, TNFSF13B,
TNKS2, TOP2B, TOPBP1, TP73, TPSAB1, TPSB2, TRA, TRAC, TRADD, TRAF3IP2, TRAF6, TRAPPC1, TRERF1, TRIM27, TRPV2, TSEN15, TSPAN17, TTC12, TTC14, TTR, TUBB, UCP1, UGGT2, ULK2, UTY,
VAV1, VCAM1, VDR, VEGFA, VIP, VPS53, VWF, WNT4, XDH, YWHAH, ZBTB16, ZC3H12D, ZC3HAV1, ZC3HC1, ZNF148, ZNF706, ZNHIT2, ZXDA, ZXDB

Study: PMC4419418
